# CUGAAUC

Organism: Homo sapiens
Source: miEAA, miRBase Seed family mature

microRNAs (1):
hsa-miR-5187-3p
